A204
Homo sapiens, Harmonizome dataset Achilles Cell Line Gene Essentiality Profiles

Set type: cell line
Association: gene-cell line associations by sensitivity of cell line to gene knockdown
Measurement: relative cell proliferation

Increased fitness (196):
TRIM50, RBBP6, PPIE, DHX9, ATP5PD, ZNF556, CTSD, LBP, JMJD7-PLA2G4B, ANPEP, GRM5, PLA2G4B, RAN, TFAP2C, GNGT2, SDR9C7, LIG1, CHUK, PSMD1, UBA52, ZNF514, NACA, CDK13, GNPNAT1, UBQLN4,
DDX6, SEPTIN3, MBNL1, ZNF610, EXOSC1, ZNF197, ATF7IP2, NUP93, OR8A1, HNRNPL, FBXO27, SERPINA4, IL18, PSMB6, CCL19, UBE2A, PNPT1, PPFIA3, HABP2, DUS1L, CDC40, EIF3E, EIF3I, ST8SIA6, ZNF146,
SNRPG, ALDH9A1, POLR2E, RTF1, NAA15, SP3, PRPF31, DNAJA3, TAF13, DYNC1H1, IMMP1L, BUB1, ZNF845, INTS4P2, ZNF525, SPINK6, NACA2, MFNG, PDF, EIF4A3, CCNK, HMGB1, MCM2, ACAT1, NOTCH1,
ZC3H13, KRR1, PIGR, ABL1, SNRPB2, ANAPC5, METAP2, ELP4, DGKB, GPR141, OLFML2B, SIN3A, POLR2B, ALG6, SUPT6H, H2AC11, PPIL4, FPR3, TOMM40, METAP1, NDUFAB1, RCOR3, PSMC4, ONECUT1, BTF3,
ZP2, DDX31, INTS4P1, PSMC3, IFIT3, CXCL1, USP39, PVR, DLG5, SOX4, SLC35B1, TNFRSF8, POR, CIB2, NUP214, DNM1L, PI4KB, LARGE2, DHRS4, SRRM2, EIF3J, CELA2A, FBN2, FOXM1, ZNF83,
RBM8A, RAB1B, LYZL1, ARF1, ACO2, ZNF200, ANKRD17, MMP25, SNRPD1, MUCL3, PPP1R7, CACNG2, TBX5, WIF1, SLC28A2, USP20, ATP11A, CDK11B, MMP21, ZNF773, NPTXR, APOC3, NCBP1, PSMA3, UCHL3,
PSMB3, CSNK2B, TAAR2, EGLN2, SNRNP200, HNRNPM, PSMD7, LIN52, PSMB2, ITGB1, COPA, YME1L1, PDS5B, JUNB, SNRPD2, CNGB1, CDKL4, CAPZB, KDM1A, SMARCB1, ZC3HAV1, MRPS16, SET, HNRNPK, KRT12,
LY75, ZNF407, INTS4, ZFHX3, HSF1, ADAMTS16, ANXA8L1, CENPA, H2AC4, FH, UBE2L3, ZNF626, NECTIN4, EHBP1, NUP205, AHR, F9, ZNF253, ABCD3, DMBT1, ZNF737

Decreased fitness (169):
RNF13, SEC24B, JAK3, NFAT5, CWC15, RBM5, KCNK10, PSEN2, PLEKHG1, GK5, ANK3, HCN1, SCN1B, PCDHGA5, SLC10A2, HES6, FAM3C, LAMA3, FCGR1A, EFNA2, CALML5, PAPPA, KRT8, QRSL1, TUSC3,
CSF3, SOX9, ADAMTSL4, KRT6B, RABL3, TRIM23, UBE2E3, NGF, CITED2, HIC1, CEACAM1, IL20, PDE6G, UGT1A4, SLITRK4, FLCN, ADRA2A, SEMA5A, TPST2, ZNF696, TXNDC5, SLC6A16, FOSB, CDKL1, VHLL,
CHD9, FZD4, ST8SIA2, NME5, WDR83, OR5AU1, ZNF513, IFNA4, SHPRH, RCSD1, RXFP4, HDAC1, SORCS2, OCRL, ABHD16B, TCEA1, KAT5, IFNA7, INHBC, SNX29, TNFSF11, ADAM17, KRT6A, YWHAZ, CABLES1,
RASA2, GAL3ST4, KCNJ15, CBS, EBP, KIF13B, CPPED1, KLRA1P, CXCL11, INA, ZBTB45, CTTN, TGFB1, RPS6KA1, EDN1, ATRX, IVNS1ABP, EIF2AK1, USO1, ATXN7, RBP4, PTAFR, ADAT3, CENPF, POLDIP3,
NLGN1, EIF2B1, NRIP3, ST3GAL5, OR12D3, XPOT, AKIP1, CAMK1D, FGF3, DFFA, ACOT4, BHMT2, FXYD7, ADGRE1, TRIM62, POU2F2, FBXO3, THRA, CDX4, ZNF345, RYR1, DCHS2, PURA, SLC16A8, MTMR14,
PDE12, CELA1, GAD2, DELEC1, HPS6, CHRNA1, FERMT1, ELAVL2, MIB1, HOXD11, GPR143, ZNF417, MKRN1, CRYBB2, TWF2, LYPLAL1, LRP11, MYO1A, HSPA2, WHR1, PTPN7, NECTIN3, UGT1A3, HEMK1, AKT3,
MYCN, OR51V1, MDM2, FOXL1, IFNA10, PFKFB3, PLPP1, CSAD, PCDHGB1, BNC2, CYSLTR1, CD46, RLIM, KRT17, SIX6, INPP5K, BCL2L13, TANK, GABPB1
